Organism: Homo sapiens
Source: DGIdb

Targets (6):
- CYP4B1 (cytochrome P450 family 4 subfamily B member 1): NCI
- F11 (coagulation factor XI): NCI
- F9 (coagulation factor IX): NCI
- IL2RA (interleukin 2 receptor subunit alpha): NCI
- LPL (lipoprotein lipase): NCI
- PLAU (plasminogen activator, urokinase): NCI

Compound: DEXTRAN SULFATE
